Pathway: BIOCARTA_RAN_PATHWAY
Species: Rattus norvegicus
Database: MSigDB C2, Enrichment Map gene sets
Note: members projected from human orthologs

Genes (3):
- Ran (RAN, member RAS oncogene family)
- Ranbp1 (RAN binding protein 1)
- Ranbp2 (RAN binding protein 2)
